Set: nb4
Species: Homo sapiens
Database: Harmonizome dataset HPA Cell Line Gene Expression Profiles
Set type: cell line
Association: gene-cell line associations by differential expression of gene across cell lines
Measurement: gene expression by RNA-seq

High expression (1412):
CYTH2, STAB1, EPX, GAK, RPL18, FDX2, AGAP6, LIG1, MRPL4, DHX34, ARMC5, AGAP7P, EIF3G, ZNG1B, ZGLP1, RPL9, MAD1L1, DDX51, MMP9, MYPOP, ORAI1, AP2S1, PPAN, UHRF2, CCDC61,
SAE1, CCDC9, KDELR1, CLK1, C1D, NPIPB11, ATG4D, RAB11B, MITD1, GPN3, DBP, ANKRD13D, UBL5, MEMO1, AUP1, SLC75A1, KCNJ14, PIWIL4, INTS13, PHKA2, IRF2BP1, KNTC1, LSM5, CEP83, FBXL12,
NAPA, DDX54, RAVER1, PSMG2, PPP5C, TYK2, H2AZ2, ZACN, NELFA, AP5Z1, AGAP4, RPS6, PTPRCAP, PPP2R2D, STRN4, INAFM1, ILF3, ZNF317, TSC22D4, TEKT2, KPTN, ROPN1L, CCM2, AGER, INTS1,
RNF166, CERS5, SRSF9, ANAPC5, MMS19, CKS2, SPHK2, CHMP5, DDX55, HSD17B13, TAF1D, ERP29, ZNF266, NOC4L, IGHMBP2, BRAT1, GIGYF1, TEX30, LSM2, PPP1R35, METTL17, KDM4C, RILPL2, LRCH4, NDUFS3,
STOML2, CCL5, EHMT2, DCTN3, PIN1, DGKZ, CTSW, OSBPL5, ZNF121, HVCN1, TUBA8, ETFRF1, ZCCHC8, NDUFB6, DGKQ, NOP53, GOLGA8F, SCAND1, MOK, GOLGA8G, PDCL3, FASTKD1, MPLKIP, TERT, ZNG1A,
PYROXD1, FANCG, GIT2, CARD8, ALDH16A1, ANKZF1, KCND1, TNF, DMXL2, CEBPD, MAPKAPK5, CDADC1, UBAP2, SAC3D1, PTGDR2, SNRPF, MED23, FBXL15, BAG6, SUMO1, SRRT, PHF1, RNF216, IMP3, FUS,
ZSWIM9, ZNF558, SOX18, DGUOK, AMPD2, RPGR, SLC25A28, FAN1, CENPT, RP9, CABIN1, GRWD1, QTRT1, SPACDR, BLOC1S4, CCDC146, ENKD1, ZNF638, HDAC10, UBE2B, ZNF182, PTMA, IFT74, PIK3R4, RAB24,
ATP5MC2, H3C7, C16orf95, FGFR1OP2, KEAP1, TRAPPC2L, PDE4A, PCLAF, SHLD1, EBPL, EXOSC1, ERCC5, THYN1, MYO1F, SUB1, CYP2E1, ACAD8, NTNG2, MATN4, RPS28, STK10, C6orf136, ORMDL1, ZNF692, MICALL2,
CPNE2, CCDC59, SART1, GTF3A, TPP2, POMP, ANAPC4, FAM216A, PPIA, NXF1, HECTD4, STYXL1, TMEM216, BAG1, SFT2D1, TIMM23, CALM3, PPIH, TBXAS1, ZNHIT1, SNX14, SAP18, MYO18A, EVA1B, GTF3C6,
CDC37, ZNF559, ARL6IP4, PRPF39, RPL34, SLC1A5, TBC1D10C, EXOSC7, TMEM160, RPLP1, RNF34, RPP25L, N4BP2L1, PILRA, TARBP1, SLC22A15, RPS27A, TPCN1, UXT, TFAP2E, SFSWAP, SNAI3, UBXN1, CHCHD2, RASGRP2,
PIH1D1, BICRA, AURKAIP1, TPT1, CPAP, ADORA3, MZT2B, WASH4P, RBM44, ABCC10, FAU, POLE4, CIRSR, MRPS35, PRKD2, SRSF6, RBL2, INTS4, POLE, FANCA, SAPCD1, BRMS1, RPL13, SF3B1, PPIAL4G,
KANSL1L, DNMT1, TAS2R4, AIP, NPIPB3, LTK, EMP3, DDX10, TRERF1, PPP1CA, CFP, APAF1, NPIPB5, CD320, NR2C1, MED21, SREK1IP1, MAD2L2, HNRNPA1, SPNS3, RPL37A, PILRB, CCDC12, MPIG6B, PRF1,
LYG1, TOPORS, LINC02870, AOAH, NFKBIE, H2AC12, MAX, BBC3, CWC15, KIF22, CARD9, MPC1, DNAJA1, MED30, CTDP1, RSKR, NFU1, RGS19, PUM3, UQCRB, INTS6L, TELO2, SLC8B1, POLR1H, CDAN1,
ABCA2, AGAP5, VPS16, WDR18, CNOT8, SMU1, AHRR, RPS24, CACNA2D4, ADM5, RAPGEF3, PRRC2A, PITPNM1, EMID1, CERS4, IER2, KCNG2, PYCARD-AS1, ZC3HAV1, FBXO24, ATP23, TRA2A, LRRC37B, UBE2R2, H2AB1,
CLIC1, NKAP, IMPDH1, ETNK1, FHIP1B, HIKESHI, PNRC1, DNASE1L2, RITA1, NUDT1, LAT2, IL3RA, BAP1, HDAC3, TMEM126A, TRIR, HDHD5, ARPC3, PFDN5, NKX3-2, LRRC37A2, LIAS, ZNF212, FAM43A, CDK13,
ZSCAN25, SNRPG, CEBPZ, HDC, RBX1, FCGR1A, H2BC6, USP20, NPAS1, MRPL1, TRIM13, HMGB1, NLRC5, CENPS-CORT, COA1, CUL3, PAN3, C2CD5, CALR, TCF25, MT1G, GGT5, RPS7, ACAP1, LINC01619,
COMMD1, SYTL1, DMAC1, IGBP1, CLEC4A, HES6, H1-5, ALYREF, SYMPK, SGF29, ATXN7L2, LRPPRC, RPS13, WDR74, TIAL1, GGA1, PARP12, AVEN, POLG, AUH, OSCAR, NDUFB11, DIP2A, USPL1, IRX3,
RPL21, ATP6V0B, RANBP6, BLM, ZNF414, RPS25, PCM1, RNF123, AZU1, PARL, NDUFB2, FARSA, IL17RA, AFG2B, NISCH, HGS, GNG5B, CLDN15, MRFAP1L1, ARAP1, CFL1, ATP5ME, VPS29, SIRPB1, FHOD1,
CHST12, ZNF830, RTEL1-TNFRSF6B, TMEM60, TENT2, TAS2R14, KRI1, EEF1G, ITM2C, DDX39B, TMEM86B, COQ10A, LETM1, C1QTNF3, TAF5, NUCB2, AAMP, LMBR1L, PROCA1, INPPL1, COX8A, ILKAP, NTHL1, SNX3, NPM3,
CFAP410, RRM2, NPIPA3, ZNG1F, ANKRD55, MRPL16, CCDC28A, MND1, NOP56, SLC26A6, MLYCD, ETV6, NDUFAF4, WDR59, AIMP2, MALSU1, ABRACL, CRLS1, DLL1, ANKRD49, MOB4, PEBP1, ZNF717, PRG2, PDE6D,
NUP205, ATG16L2, TNRC18, MDN1, FAHD2B, SFXN4, GALT, IKBKE, STK11IP, IFT172, CTBP1, SUGT1, FAM133B, HMGN3, TAS2R5, UBR4, GNG5, MOB2, DES, ATP8B4, ZKSCAN4, RHOG, ADAMTS10, MZT2A, METTL21A,
MCAT, BTG1, TCAP, VPS36, SNX15, SEM1, CMTM2, DROSHA, KIF9, SPNS2, MED4, NAIF1, LYAR, CREBZF, RNF40, MRPL57, POLD1, RPLP0, H2AX, TXNDC12, GCSH, PLGLB1, ATP6V0C, TAMALIN, ICAM3,
IRF7, NT5C3A, ISL2, ISCU, LAMTOR4, ATP5MK, ZNF277, CDRT4, H2BC14, MT1F, SS18L2, HINT1, PRRT4, GSAP, ZNF668, MAFK, PLXND1, MST1, NDUFV1, RPL12, C6orf62, HOMER3, CHRM5, DTX2, THAP4,
SFR1, CLK3, ALMS1, PRAM1, ZBTB17, ZFAND2B, RNASEH2B, IRGM, KLHDC7B, RAB40C, SLCO4A1, CHPT1, YARS2, BANF1, ZNF177, LRFN4, PIEZO1, ZNF22, TPCN2, RNF181, PCCA, ZNF511, MRPL11, HTRA3, COL23A1,
SLC12A5, SMN1, PPP1R27, EBF3, ITPA, TRAF3IP3, TIGD1, GGCT, GRK2, PSTPIP1, FAM180B, ITGAM, ECT2L, MEPCE, NPIPA7, KCNH2, MCUR1, CLEC11A, MRPL18, LINC02908, ARMH1, SLC12A9, OAF, WHR1, POLD2,
CHIC2, MMP25, METTL26, ANP32B, CEBPZOS, LDHB, MAEA, NPIPA2, SP110, TTC9C, H4C1, PPP1CC, CYBB, SPART-AS1, NFE2, DIABLO, PNP, PKD1, UPK3BL1, SNRNP70, SUPV3L1, GTF2F2, MPHOSPH6, SMIM30, WDR46,
ALDOB, CD101, TCIRG1, ZBTB48, PRR13, NDUFA12, SSBP1, LSMEM1, LLPH, BCL2L12, CDCA7, CSF3R, RASSF1, PAM16, SAP25, LUC7L, ARPC2, PIK3CD, MIB2, CXXC1, RPL29, ATP5F1EP2, THOC2, NSUN5, NPHP4,
WDR27, TXNRD2, ZDHHC6, ZNF438, PRDM8, RPL37, PTPRE, CDK10, ANKRD18B, SLC25A3, TBC1D24, NAA38, NDUFC2, TOGARAM2, RSRC2, MROH7-TTC4, RPL38, ITGA2B, SLC25A26, LTC4S, SAMD1, RPL4, SDHAF2, NFAM1, GPR83,
AKAP17A, RNF5, COLQ, ZBTB46, GBP5, PKMYT1, C12orf76, SLC38A10, PNKD, UBN2, RFESD, GK, RPL39, ACTB, CENPW, SARNP, NXF3, TOMM6, SCO2, STAR, ENDOG, MRPS34, SLC66A2, NAA80, NACA,
HNRNPA1L2, ZFP36L2, AGAP9, POP7, CRACR2B, TRAPPC2, FAM78A, SPG7, TUBGCP6, GOLGA8A, ATR, PCP2, FRG1, FGL2, ADD1, TESC, SCNM1, BCO2, ARFGAP1, SLC20A1, CDK8, CDK5RAP3, PXK, ANKRD36, ATP5MG,
HSD17B11, DOK1, NEK3, TNIP2, MPST, UBALD1, USP4, SF3B2, ZNF706, MRPL41, REV1, TACC3, ZNG1C, IL27RA, NICOL1, EEF1AKMT1, PPRC1, RTN4R, LHX6, CFD, PARPBP, CBX3, RWDD1, CTDSP1, ZNF394,
TMSB4X, RGS14, DPY30, GLMN, MRPL23, PIBF1, MOSPD3, ATP5MF, MFSD2B, RPL31, AIF1, SERGEF, COPS5, DTNBP1, QTGAL, RPL19, VMA22, CYP2R1, TAF6L, NDUFAB1, NOM1, YIPF4, RIGI, NUTM2B, GPR146,
ATG4B, FBRSL1, LRRD1, WIPI2, MTRES1, VAMP8, ARRB2, STK26, RCL1, IK, DCUN1D2, SLA2, CLTCL1, CCT6B, HADHB, RPL35, LRRC45, MTX2, CDC42, PRCP, ELOVL3, MLC1, FANCL, PABPN1, MTA2,
RPL17, GOLGA8B, ST20, TAFAZZIN, ATP5MJ, RAD9A, ANPEP, GPR68, CCDC17, SMCO2, ABRAXAS2, MXD1, CDK3, NPW, GDF1, ANKLE2, TMUB1, COMMD7, NKG7, RALGAPA2, NUTM2E, ST13, CZIB, GATB, WTAP,
SIPA1, DNAJC2, SUSD3, RPS6KA1, NMI, PDE6G, PTAFR, INKA1, CYSLTR1, TMEM18, HAUS7, DDX56, HAL, PASK, USP34, CD4, ASPRV1, PGM2, SLC4A5, NLRP3, STXBP2, RAP1B, CEP57, MTFR2, SYF2,
DUT, IRS2, BUD31, SRSF7, COX6A1P2, VAC14, PCF11, ZNF593, RBM6, C12orf75, TBC1D1, MAMDC4, C1orf162, CFAP97D1, MEP1B, ZFYVE27, PRPF3, YBX1, DCAF15, CCDC85B, IL11RA, C20orf96, PSMG3, CHEK2, CEP295,
NAGPA, CD93, RPL27A, TNFRSF25, MICAL1, H3C13, GSN, SKIC2, APOBR, LYSMD2, ANKMY1, BIN2, RET, STARD3NL, SNRPC, SNHG32, SEC31B, MRPS31, CAMTA1, FUT4, YDJC, TIE1, FAM76B, XAB2, FHL3,
PCGF6, FES, VPS51, MIIP, TUT1, NPIPB8, RPL6, POLE2, TXN, EP400P1, GOLGA8Q, MYO9B, GOLGA8O, DYSF, CUL9, ZNF202, SIRAL2, GOLGA8R, NPIPB4, IQGAP2, NLRC4, HYAL3, CLK4, H2AC21, UQCC2,
GOLGA8N, PUS1, SPHAR, PCGF1, HSH2D, TBC1D3, NAIP, CBR4, IKBKB, GMCL1, MPHOSPH10, SEC61G, LAGE3, RGL4, MED25, HERC2, FAM193B, SYNPO2, MRPL52, SPINDOC, PYM1, CLPB, APOC2, PLPP6, NRBF2,
SSB, DENR, NOL6, LTB, FAM204A, COX6A1, COPS7B, BOD1L1, TMEM126B, ZNF98, MFF, RPA3, PSD4, MYO1G, TMEM143, SF3B6, C18ORF21, WT1, BRCA2, MRPL32, HYLS1, MED13L, PARP8, CSNK2B, NPIPB6,
MYH11, P2RY11, DEAF1, SIGLEC5, HNRNPM, TBCA, TRMT1, COQ8A, FAM231D, MICU2, SLC24A3, RANGRF, SLC27A3, HAUS6, HSPE1, IDH3B, JUNB, MYH3, SF3B3, JRKL, MRPL30, ZC3HC1, NPIPA5, NOPCHAP1, DND1,
JARID2, CNEP1R1, EXOSC6, AHSA2P, ADGRG3, NBPF11, MAP2K7, THOC6, FMC1, NOB1, RNASEH2C, MICOS10, CDT1, TSPOAP1, ADGRB1, EFHD2, CHCHD7, POMT1, EIF2B4, CD163L1, EDRF1, SLC15A2, CORO7, SETD1B, COMMD6,
UNG, GTF2IRD2, FMC1-LUC7L2, GFRA3, NDUFS5, H2AB3, PER2, TM7SF3, AGAP10P, LRRC37A, TIPE2, RPL23, TRMU, GVQW1, TSPAN32, MRTFA, ANKLE1, RAC3, TMEM128, ALS2, H2AB2, SP140L, SYNPO2L, AEBP2, NOG,
FOCAD, FRY, OSGEP, COX7A2L, RPL14, MYL11, LYST, RHEBL1, LRRC8C, MYLIP, PSMG4, ZNF653, CCZ1B, CCZ1, CAPN15, NKTR, EIF4H, RNPS1, PIGG, BGLAP, INPP5A, IGFBP2, METTL22, GNLY, SYCP2L,
RICTOR, BRD1, RAN, CCDC38, IRAK3, ZBTB3, FRAT1, EEPD1, FERMT3, LGALS4, ZNF439, BTF3, TARBP2, RFLNB, MTM1, UCN, TRIAP1, VPS11, RWDD3, ZBTB49, CPXM1, PSME4, RPS21, IL17RE, ITGAX,
EXOSC8, PYCARD, PET100, MTRF1, PYGM, KLHDC4, YEATS4, ATG16L1, PCID2, COPS9, PRKRIP1, TPM3, RREB1, TGM4, BRD10, HAVCR2, NUDCD2, RPS3A, KIRREL3, DOCK8, PTPRN2, STK17B, MSH5-SAPCD1, CPT1B, MYC,
LRTM3, RAB28, ANGPTL6, RNF44, IFI6, EBF4, RELT, DUSP6, THUMPD2, NUDT7, SUDS3, CHMP4B, CCL20, TRMT44, PES1, ANXA8L1, FASTKD4, MTA1, GFI1, SMN2, HNRNPA2B1, DDX19B, ZNF276, GADD45GIP1, FGF8,
KLHL9, MTERF1, GLUD1, OST4, STAT5A, DPH7, GCAT, OFD1, CEP95, NKD2, TENT5A, ERAL1, IFITM2, STAT5B, RAB44, HAUS3, C6orf52, C1orf35, CCNL2, ZBTB35, PHF12, RASSF4, LYPD6B, FCSK, EGR2,
CMTR2, BRD9, CERKL, CCNH, FGF18, MRC2, COPRS, MUS81, KMT5A, XAF1, CWC25, CYTL1, DCAF4L1, ZSCAN9, ABCB10, EDC4, C19orf38, MAN2A2, SLC25A38, WDR83OS, ISG15, CPSF3, MYB, ARID5A, SRGN,
CASS4, PTDSS2, ZNF726, MTIF3, ZNG1E, PIERCE2, CNPY3, IGFLR1, TMEM217, TOR1A, SNRPA, SIGLEC10, CATIP, SETD4, SLX1A, ZMYND10, NCAPH2, DNASE1, BCCIP, SLC43A1, KMT2D, ESYT1, F8A1, TBX1, CST7,
PA2G4, PIGB, MCRIP2, NSMCE4A, IFNGR2, CDHR5, E4F1, RPL13A, MAPKAPK3, ABHD16A, DNAH1, CHPF2, ZFYVE28, PPP5D1P, MAP3K4, GTF3C5, TGDS, KMT2C, PARVG, TRIM27, H2BC13, METTL5, AGAP3, DNMT3B, HAT1,
PARG, ITGB2, HEBP2, RPL26L1, RPL24, TLR2, BRIX1, HLA-DOB, HESX1, PGLS, CHD5, NBEAL2, MIGA2, UBAP1, POLR2J2, ESS2, LYZ, TECTA, SOWAHD, C6orf163, TALDO1, H3C12, GTF2IRD2B, MIF, KLF13,
TMED6, H2BC18, NOP58, NFATC2IP, TRAPPC14, CCDC93, JAK2, SMCO4, NRROS, CRIPT, RGS9BP, USP15, RPL36A, HNRNPUL2, NLGN3, RTRAF, ARHGEF2, NUP88, NT5M, CES1, ZNF598, WDFY4, DYRK4, HDAC6, GNL1,
MPHOSPH9, PAXX, PTTG1, RPL5, CDK5RAP1, FAM156B, EPHB6, MRPS5, CFLAR, NDUFA5, ASGR2, MGAM, NSUN2, COCH, B3GNT8, DNAI4, DCAF12, RAD54L, TMEM156, S100B, LRPAP1, INPP5D, POLR2F, SAT1, DEF6,
FBRS, ING5, PDIA3, DDX39A, DDX28, ERCC3, TBC1D3F, MUSTN1, MAN2B1, LGALS12, LYL1, COMMD8, EXOC3, ADPRS, PTPN6, PNMT, CPNE1, GNB2, H2AZ1, ALKBH4, NFX1, DHRS9, LMO2, SDHAF3, HK2,
CCT6A, NME9, NBAS, SNRPD3, PWWP2B, EIF3F, ECHS1, ZNRF1, SPART, TMEM183A, SEMA3G, CDC37L1, TEX12, RPP30, CPSF4, ATXN2L, UQCC6, RYR2, SDR39U1, TIMM10, OGFOD2, TCERG1, MRFAP1, FRAT2, GLRX5,
EML3, GUSB, DRC10, FUT7, A1BG, CEP43, MORC2, FAM161A, RPLP2, ZNF789, ABCG5, H2BC17

Low expression (1356):
PDK2 TNNT1 SMIM15 EPHA2 DDI2 CDHR3 SYNC GAB1 CAST MANEAL GPRIN1 PCGF2 SFXN1 OSBPL6 LUC7L2 ANKEF1 BLOC1S5-TXNDC5 NXPH4 E2F7 DNAJC6 HCN2 ARHGAP10 TRIM32 MELTF XYLB
AMIGO3 CCDC39 MLLT1 AP3S2 TASOR2 DCAF10 ASTN2 TTC14 ZFP91-CNTF RPRD2 ZNF148 SF3A1 TAF2 KPNA1 RNF20 NAA50 RSPH4A MED29 ZNF623 CCDC97 COPA CCDC47 TMCC1 DOCK7 AHCYL1
FZR1 RAB18 CLPTM1 TOR1AIP2 CEP70 NUDT14 FPGT PHAX TMEM184C OPA1 NAA15 MAN1A2 MRTFB CREB1 BTBD19 ATP6V1A PREPL RGP1 DLG1 KLHL27 NFE2L1 POGK ARHGAP5 GPATCH8 LRCH3
TRIP11 NBEA FBXW11 DLG3 RNF168 CARMIL1 ENOX2 RAD21 SLC25A51 AKT2 ERC1 ZNF565 GDPGP1 HARBI1 HCN3 MAVS CCNY SLC31A1 RBMXL1 VPS53 FAM120AOS UBA6 CLCN3 ANKRD40 FCF1
GSTO2 FAM131A TATDN1 MFAP3 RNF14 PRKAG1 MAPK9 CANT1 PIGN ZNF587 THEM6 ZFP41 ABHD2 ZNF770 TEX9 DEDD PIAS4 SARS1 APC2 PCYT1A TP53I3 PANX1 C8orf33 DHFR2 CSNK1A1
RAB3GAP1 GNL3L MSH3 ERN1 CDS2 SKIL PLEKHA3 BCL9 TMEM39A SPAG9 RBFOX2 RAD23B YME1L1 ZNF576 RRP15 BTBD9 HLCS SYNE1 KCMF1 FANCC MSI2 ICMT ZNF16 DHDDS AP2M1
CPSF2 ROBO1 ARPP19 DCUN1D1 PDLIM5 PPM1A EXTL3 MAPKAP1 DBT GCLM SEC61A1 SPRTN GSK3B KIF4B TRIM37 ARHGAP42 TNPO1 ZNF507 ESCO2 UTP23 SLC41A2 USO1 GBA1 SSR3 FER
UNC5B NECTIN3 IL15 LIMCH1 GPR176 APLP1 FAT4 TCEAL1 TFPI SLC12A8 ZMPSTE24 EXOC5 STARD13 PEX19 ACBD5 STOML1 SLC35D4 MKLN1 NEDD4L B4GALNT1 STAM NPLOC4 MPI WIPF2 APC
ZNF805 C19orf47 LOH12CR2 SLC7A11 TTC3 INPP4B PAFAH1B1 DMAC2 PSMD12 SDC3 SCAF1 ERCC6L2 MFN2 KIDINS220 TSACC FAM120A2P WASHC5 SPPL2A SLC39A14 FAM186B USP38 CREB3 UBN1 PSMD2 MYO5A
UTP15 FRMD6 TRIM23 NR1D2 GOSR2 WDR3 PEG10 ZC4H2 RBBP5 CDC6 GTF2A1 SENP2 HELZ ADCY3 CLTC XPR1 AFDN PDE4DIP ZNF490 PSMC4 DDX6 NDUFS1 RBSN ANO6 ZFP64
STIL RNF13 ZNF609 METTL2A PDZD8 ALKBH6 UBXN7 RANBP3 COPB2 PHLPP2 CEP89 AP3D1 SNX6 TRAPPC13 C1orf226 KPNA6 RAB21 SYNE2 SLC39A6 CLCN5 RO60 SRFBP1 C6orf89 DHX36 TMEM65
ISG20L2 SLC6A9 ARHGEF12 MAPK1 SPA17 ARMCX3 KCTD17 RIMKLA GPR63 NT5C1B METTL27 IL12A PPDPF ADAM23 ALG1L1P ADGRV1 ZFP82 TMC7 C21orf140 BMP6 S100A2 GNG13 GFPT2 SLC26A10P SGPP1
BACE2 NELL2 HMCN1 ULBP3 ZNF256 C1QTNF1 GCSAM TSTD1 NEDD4 PHLDB3 ABHD6 APOOL RMDN1 DGKH ENDOD1 GNPDA1 SCRN1 LRP1 RAB30 ZNF251 AP1S3 USP9X MAGT1 ZNF791 NDFIP1
ARMCX6 CHIC1 HIGD1A FOXD4L5 HACD2 EIF5 RNF141 LONP2 KIF3B PI4KB ZNF587B SMC1A PPP2R5E ZBTB37 ZNF280D KIF1C RBM12 AZIN1 CAMSAP2 BMI1 ZNF664 RNF144B TANC1 ITCH PUF60
HIF1AN LRRC1 DCTN5 LEPR CUL2 BBX CHRNA3 TRAK2 GOLGA6L10 ASH1L PICK1 FAF2 PFN2 FBXO3 SGMS1 CREB5 TMEM106C NEO1 MAPK1IP1L TSR1 PHC3 UNC13A ELMOD2 DNAJC13 ZWILCH
PRKAB2 AIRIM CERT1 PGRMC2 RAB2A MET ZNF324B CHRNA5 ZNF260 SGCE ZNF749 BCL7A KRABD4 SRP54 WNK1 PAFAH2 OPA3 TIGD6 MELK SLC25A44 PEPD ACOX1 SEL1L RC3H2 HSDL2
ACTN4 GRINA CLCC1 IFNAR1 EXT2 GMEB1 SMCR8 TJP2 CYB5R1 PKM CENPI USP8 IDNK WASF1 ZFP69B TSPAN31 TBC1D5 PTPA ZNF780B SIAE CASKIN2 TMEM256-PLSCR3 RAB10 MIGA1 SENP1
ZMAT3 BEX2 BEX1 FKBP1B PKIA TLCD5 KIAA1549L SRRM3 ARHGAP24 RAB39B GALNT5 HRK CEP126 PCDH9 FAM184A FBXO2 FSD1 PNMA2 TNNI3 PCDHB8 SPAG16 KLHL31 PPM1E PDE4C SETD7
METTL4 KANK2 WDR88 POP4 MED12L LIN54 VPS35 ADGRG6 CA5B ABHD8 ZNF37A TUFT1 IDS MB21D2 ECPAS NRP2 DERL1 RAB11A MYO1C NRBP2 PPT1 AASS TMEM245 SLC41A1 RGPD3
TNK1 TAF15 NEK10 TAOK1 FBXO28 RABGAP1 THTPA CANX PRR11 CFL2 NR2C2 PIK3C2A CSNK1G1 ELOA DARS2 CELSR3 ZFAND3 PRKACA ZBTB21 SPATA25 SOAT1 GOLGA4 FBXW2 PALS1 STK24
CD2AP CYB5R5 ZBTB8A SLC71A3P AIDA TNFAIP1 TRPM4 CLEC16A RAPGEF2 SMAD5 TMEM243 ZNF557 DHX29 DAPK1 AGK APPBP2 GNAZ DDX3X TICAM1 SMIM5 RPH3AL SHC1 TJP1 CYB5D2 ASAP1
PDE12 UQCR11 BAIAP2L1 HEG1 NBR1 RERE USF2 STX17 FNIP2 SEPTIN11 GDAP1 ADAR MTDH TNRC6B MARCKS TSLIG1 ACVR1 SLC7A1 ZSCAN22 SIPA1L1 PROSER3 TCP11L1 ZNF189 BTBD10 TBC1D13
VPS41 PDP2 PRRC1 RMND5B COBLL1 MTMR9 RNF115 IQCH DUSP16 SRRD WWP1 EHBP1 SLC33A1 OSBPL11 RPS6KC1 GK5 IFI30 PPP2CA MAP3K10 ANO10 FAM20B GDAP2 AFF4 FECH SPTY2D1
SLC25A46 MYNN CTDSP2 PFKM PEX26 STAG1 GLMP LRP11 CPNE3 MACROD2 CEND1 GAS2L3 ADCY1 MEIS3 EEF1A2 ABCB4 SPRED3 PRKD1 KLF8 DCLK2 EVA1A ADORA1 SMAD1 LRRIQ1 VEPH1
PKD1L1 CELF5 EFNA5 RASL10B LURAP1L ABCC9 AGT SAMD12 PRDM6 KIF5A LTB4R2 ELFN2 CYP2U1 SESTD1 SAXO2 MBOAT2 HSPB6 ZNF484 DVL2 KLHL11 PHLDB2 ZDHHC23 ALPK2 HEATR1 NSF
EML4 CEP104 IARS1 LMTK2 MED13 ARHGAP21 SEC61A2 PIP5K1A GABBR1 MYCL HP1BP3 TRIM44 ECE1 SUV39H2 ZFYVE26 ARHGEF25 FAM111B ZNF460 CAPZA2 MST1R ACLY USP25 RBM45 PEX10 SPDL1
PPP1R13B AMMECR1 ZC3H10 AP1B1 GMFB GDE1 FOXK2 SYNRG GAPVD1 SPSB1 TRAM1 RGMB BCAS3 LRFN3 AKAP6 SNTB2 SELENOI POLR2E AMBRA1 ZNF146 RNF11 CFAP157 AGO2 NUDCD1 CBX7
PSMD8 PIP5K1C SLC17A5 PABIR1 KLF12 LYSMD3 BAG5 TSPAN33 ATP6V1C1 RAB3B FBXO21 XPNPEP3 SMC2 CD109 SGCB CTNS FAABTP KAT6A PHACTR4 MAGI3 CEP350 FAM86C1P MAST2 KPNA4 ZNF132
WFS1 USP13 EMC3 TSPAN17 TRAF6 DAPK3 UBQLN1 SEC24B CSNK1G3 CPEB4 ARIH2 NOL3 CRK FMN1 YTHDF3 GINS4 HSPA14 BCL2L13 SLC49A4 SEZ6L2 MOSMO SORT1 SLC30A4 G3BP2 RDH10
SPIN1 UHMK1 GCH1 FRMD3 HOOK3 LYPD3 DYNLL2 SSR1 DOLK PRKAR1A NMD3 TMEM168 PHTF2 PANK3 TRIM59 MASTL CTH FRMD4B INVS CYB561A3 ZNF780A ITGB1 MIDN MAP2 CDC27
ID3 SARM1 CFI MARK1 SHISA9 SLC6A16 RIMS2 HSD17B14 MATN3 DPYSL4 LARP6 EFNA2 SLC16A8 CNTNAP3B PLIN1 RHBDL2 TMEM59L WSCD1 CDKN2A LY6K PROX1 SLC25A10 KLHL20 MCUB TBC1D31
ASAP3 SNX12 RIT1 TIRAP CSRP1 ID1 JMJD4 SGPL1 EHD4 NUMBL COG1 PDE5A FKBP14 TCEAL9 YIPF5 TRMT10A MYEF2 PTPRK ASXL2 NMT1 MAST4 TEAD4 KLF5 MTMR1 DNAJC10
P4HA2 VEZF1 C5 AKAP11 ARHGEF26 UTP25 TMED7 PYCR3 ANKRD52 POLH CEP97 SNAPC5 CSNK2A3 DPP8 PECR HASPIN SLC25A24 PXN CENPL ZDHHC20 SEMA3A PSME3 UBE3A TMEM25 KIF1B
MTF1 PSKH1 IL6ST DNAJB2 RFK SLC25A15 RGPD4 TMEM132A CREBBP LMAN1 ZNF592 NDUFV1-DT DYRK2 POLR1G TLCD4 ZNF674 RADX AKAP12 ABHD5 CTNNB1 LCOR ZNF562 PEA15 CAMK2N1 LRIG3
SMYD4 MTREX CKAP2L MYORG MORN1 PRKCE FAM171B DTL ZNF827 FYTTD1 EGLN1 NCDN PAPOLA SRR PTAR1 MEF2C LRRFIP2 MAP1B INO80 ROBO3 MTCL3 ATP1A3 LIMS3 PTPRB KIAA1191
RAB11FIP5 IQCJ-SCHIP1 ZNF417 ZHX1 MTHFD1L DNASE1L1 SLC25A45 MIEF1 NUDT16 MYO9A ARHGEF3 GET3 SHISA4 DAG1 GIPC1 PTK2 EXOG BTN2A2 KIF3A FHDC1 FAXDC2 GNS ZNF226 SAMD15 POMGNT1
C20orf144 GNB1 G2E3 CLIC4 CAAP1 PIMREG SYT5 PRDM5 ANKRD20A2P PPP1R14C CHSY3 SEC14L5 KCNS3 KLHDC9 TMEM74B APBA1 KCNC3 RASGEF1A FAM47E PAPPA H2AC25 FGF13 ANKRD1 TRAM1L1 FRMPD3
TMSB15A SDK1 SLC26A11 SNX7 OLFM1 LILRB3 PAX9 BICC1 UNC13B MAGEA6 ZNF285 ULBP2 BRSK2 RBMS3 TMPRSS6 HOXC13 UBE2C GABPB2 ADGRA3 LTBP1 BLVRA GPRC5B EPN2 CHAC1 ZNF778
TMSB15B KDM5A OAT CTDSPL LRRC23 CDR2 KIF21A ENTPD7 GIN1 ZFAT HDAC11 ZNF774 BPNT2 ERCC4 PDXDC1 MFGE8 STT3A SLC30A6 UBXN2A FERRY3 WSB2 ZNF41 SKP1 LIMA1 FIRRM
GARNL3 LCA5 ABCB9 EPS8L2 PBK SH3GLB1 SMARCA5 BCL2L1 TRDMT1 MMACHC TMEM127 CTTNBP2NL G3BP1 ALG12 MFN1 NME6 CD2BP2 EXOC8 STAU2 RRAGC LYRM9 VCF1 GPR107 RABL3 HBS1L
CASK MUL1 RAB3GAP2 TTPAL TRIM69 LRIG1 AXIN2 CHAF1B ENDOV PPFIBP1 PTPRU RGPD1 CACNB3 SLC35A5 BORCS8-MEF2B SPTLC1 GPRASP3 OTUD7B EFCAB14 MICAL3 LACTB2 PIERCE1 MID1 DR1 SIPA1L3
ST6GALNAC4 SEC24A MPP3 CREB3L4 SNAPIN VTN TAB2 ZNF709 PAQR5 BBS12 ZNF552 FGD6 EGFR LMNB2 CLIP1 TM9SF3 SCHIP1 ATN1 TSPAN5 HEATR6 BROX TYRO3 NRIP1 ZNF185 SPTAN1
ORMDL2 POP1 IL17RD TPM1 YIPF6 EIF2S1 FAM168A SNX13 ABHD4 ZDHHC18 HAPLN3 ERLIN2 ZNF235 PGM3 ELAPOR2 EPS15 DPH6 TLCD3A BTG3 NDEL1 B3GLCT ALDH6A1 UNC45A SCAPER STXBP6
TMED10 USP46 PRKAR2A ZNF106 MEGF9 ABL2 GNA13 DUSP8 NDST1 MTX3 INCA1 CHRAC1 TCEAL4 NFIA PI4K2A PTP4A2 FTSJ3 MREG ISCA1 PLEKHM3 BOK ABHD17C JOSD1 SLC35G1 HSPA13
CBX6 PAPSS1 COPB1 RBM41 POLK GRHL1 ZNF112 ENO4 C11orf42 LYPD1 GLRB LRRC15 RHBDL3 TTC9B CREG2 CALB2 CEP15 RTBDN KCNK9 VWDE ZNF812P C22orf15 WDR72 DAND5 KCNJ15
IGSF11 DNAH5 PIEZO2 TENM2 ITIH3 GSTT2 FAXC KCNIP3 SHISA7 SUSD4 MID2 KSR2 CACNA1D DCDC1 FAM241B PCDHB4 GFRA1 ANKRD29 DNER ANOS1 ERVMER34-1 CAPN14 TRIM67 ARHGAP8 EGF
VSIG2 RNF19A PRKCI OGDH MYO6 AP5M1 POMK SLC25A25 DTWD2 DOCK9 LGMN GMPS GPC1 ST7L VPS37D IFT140 PTPRF SAMD4A SMAD4 KIF4A NFIC KIF23 LINC02693 ABI2 CRTAP
SH3BP4 SEC23A RARG SLC18B1 SUPT6H ZNF628 MYO10 HDGFL3 TMEM253 GSTA4 SGSH CALU FBXL17 USP22 CBS LARP4 WDFY1 EVI5 COMMD3-BMI1 SORBS3 DRC9 EXT1 NF1 ATP1A1 PAF1
F2R BMAL1 NXPE3 DCTN4 ECT2 BCL9L WAC RUBCN DDHD2 MTFMT SLC37A3 ADNP2 SEPTIN4 FN3K USP6NL SNX24 FAR1 NCOA2 CNOT3 ARHGAP29 FAM114A2 FSIP1 DMD ZNF45 BMP7
GOLGA6L9 KIF5B SYNJ2BP DCAF13 DPYSL2 AP2B1 CRYBB2 TMED7-TICAM2 TLK2 RNF145 DHRS2 ZBED3 EPB41L1 AK1 COG5 KIF20A TAF9B MIS12 RUNDC3B PEX12 RACGAP1 NIPA2 SPATS2 TOX4 GPRASP1
EAF1 JPT2 PAM BCL6 ATF7IP PDCD6IP NAT9 CTSV ULBP1 CDK6 CSTF3 TEX261 POLR2M STON2 ZNF543 CACTIN QSER1 COPZ1 SYP VMP1 ASAH2B SBF2 TGFB2 CCDC25 TTC5
TBC1D16 URB1 POLR1A PITRM1 TINF2 JAM2 RABAC1 SESN2 RNASE4 MARVELD2 ENTPD5 PLEKHG1 TRIM62 LPP TPR GALNT2 AK4 DMWD ADAM9 CERS2 TOMM40L SDAD1 PSMD11 SLC2A8 HOMER2
GPR39 ZDBF2 ZNF79 HYKK HYOU1 PMEPA1 H2BC26 ZNF418 WDR17 LYPD5 RGS9 KLC3 ALOXE3 ENOX1 MYO3B LRRC4B MAGEA2B FAM78B NAP1L2 SCN3A RTN4RL1 NCKAP5 VEGFC DNAH2 ABCA4
BDNF ERC2 ADAMTSL1 ARSJ GFAP PPP1R1C TMEM151A MAGEA2 SCN2A RBM11 CCDC110 CFHR1 IL12RB2 IL7 SH3TC2 CDK5R2 GLI2 GARIN5A SYT17 ZNF229 GPR37 EFNB3 GPSM2 ASAH2 POMGNT2
MECOM FRMD5 ARL15 FMR1 RBM27 SEC62
